Organism: Macaca mulatta
Source: Gene Ontology annotations
Aspect: molecular function
Evidence codes: IBA biological aspect of ancestor; IEA electronic annotation

Genes annotated directly (3):
- NMRK2: enables, IBA; IEA
- NMRK1: enables, IEA; IBA
- UPRT (uracil phosphoribosyltransferase homolog): enables, IBA

GO term: ribosylnicotinamide kinase activity
Catalysis of the reaction: beta-nicotinamide D-riboside + ATP = beta-nicotinamide D-ribonucleotide + ADP + H+.
Identifier: GO:0050262
Synonyms: nicotinamide riboside kinase activity
Parent terms: is a kinase activity; is a phosphotransferase activity, alcohol group as acceptor
